# normal spindle during meiosis I

Organism: Schizosaccharomyces pombe
Source: PomBase single-locus phenotype annotations

A physical cellular phenotype in which the presence, distribution, or morphology of the meiotic spindle is normal (i.e. indistinguishable from wild type) during the first meiotic nuclear division.

Genes whose perturbation gives this phenotype (2):
- bqt2 (bouquet formation protein Bqt2): bqt2delta (deletion, microscopy) PMID:24954111
- spo6 (Spo4-Spo6 kinase complex regulatory subunit Spo6): spo6delta (deletion, microscopy) PMID:10886372

Identifier: FYPO:0004569
Synonyms: normal meiosis I spindle; normal meiotic spindle during meiosis I
Parent terms: is a normal spindle
